Set: collagen type xvii trimer
Species: Homo sapiens
Database: Harmonizome dataset COMPARTMENTS Text-mining Protein Localization Evidence Scores
Description: A collagen homotrimer of alpha1(XVII) chains; type XVII collagen triple helices span the plasma membrane and associate with hemidesmosomes and the basal lamina where they bind laminin. (Gene Ontology, GO_0030937)
Set type: cellular component
Association: protein-cellular component associations from automated text-mining of biomedical literature
Measurement: association by text-mining

Genes (9):
COL17A1, LAMC2, PKP1, TXNDC9, SFN, KRT16, ITGB4, ITGA6, COL7A1
